proteoglycan binding
Bos taurus, Gene Ontology annotations

Binding to a proteoglycan, any glycoprotein in which the carbohydrate units are glycosaminoglycans.

Identifier: GO:0043394
Parent terms: is a protein binding; is a carbohydrate derivative binding
Child terms with annotated genes: heparan sulfate proteoglycan binding (8); syndecan binding (4)
Aspect: molecular function
Evidence codes: IBA biological aspect of ancestor; IEA electronic annotation

Genes annotated directly (1):
- FN1 (fibronectin 1): enables, IBA; IEA

Genes annotated directly: enables, IEA (6):
CTSS CTSK COMP ADA2 COL2A1 COL5A1

Further genes annotated to more specific terms (10):
DAG1 PTPRC HPSE2 CHRD GPNMB APOE SDCBP HPSE HRG LPL
